negative regulation of monooxygenase activity
Homo sapiens, Harmonizome dataset GO Biological Process Annotations 2015

Any process that stops or reduces the activity of a monooxygenase. (Gene Ontology, GO_0032769)

Link: http://amigo.geneontology.org/amigo/term/GO:0032769
Set type: biological process

Genes (11):
GLA, NOSIP, CNR1, CYP27B1, NFKB1, CNR2, CAV3, SNCA, GFI1, ATP2B4, CAV1
